Compound: Difluocortolone
Species: Homo sapiens
Database: Probes & Drugs

Targets (6):
- ANXA3 (annexin A3): inducer
- AR (androgen receptor): biochemical pActivity 5.58
- HTR2B (5-hydroxytryptamine receptor 2B): cellular pActivity 4.75
- NR1I2 (nuclear receptor subfamily 1 group I member 2): biochemical pActivity 6.01
- NR3C1 (nuclear receptor subfamily 3 group C member 1): binding agent
- PGR (progesterone receptor): biochemical pActivity 7.28
